Organism: Caenorhabditis elegans
Source: WormEnrichr library Phenotypes WormBase 2018
Set type: genes associated with a phenotype

Genes (23):
cdc-26, cdc-42, cyp-31A2, ect-2, emb-8, fasn-1, fzy-1, gna-2, mat-3, par-1, par-2, par-5, par-6, pkc-3, pod-1, rab-11.1, rho-1, sep-1, spd-2, spd-5, tbb-2, ubq-2, zyg-9

Set: embryonic polarity variant WBPhenotype:0000034
